Organism: Homo sapiens
Source: Alliance of Genome Resources disease annotations
Evidence codes: IAGP association of genotype and phenotype

Associated genes (1):
- DMD (dystrophin): implicated, IAGP

Disease: dilated cardiomyopathy 3B
A dilated cardiomyopathy that has material basis in mutation in the dystrophin (DMD) gene encoding dystrophin on chromosome Xp21.
Identifier: DOID:0110461
Synonyms: CARDIOMYOPATHY, DILATED, X-LINKED; CMD3B; DMD-associated dilated cardiomyopathy; DMD-related dilated cardiomyopathy; XLCM; X-LINKED CARDIOMYOPATHIES
Parent terms: is a X-linked monogenic disease; is a dilated cardiomyopathy
